# MP_INCREASED_SKELETAL_MUSCLE_SIZE

Organism: Mus musculus
Source: MSigDB 2026.2.Mm, Mammalian Phenotype Ontology

greater than average dimensions of one or more of the muscles of the skeleton

Members (15):
2310065F04Rik, Dmd, Hspg2, Inhba, Inhbb, Mir92b, Mstn, Pabpn1, Selenon, Sgcg, Tcf15, Tmem182, Trdn, Trim55, Zbed6

Exact source: MP:0003398
